oxidoreductase activity, acting on the CH-CH group of donors
Macaca mulatta, Gene Ontology annotations

Catalysis of an oxidation-reduction (redox) reaction in which a CH-CH group acts as a hydrogen or electron donor and reduces a hydrogen or electron acceptor.

Identifier: GO:0016627
Parent terms: is a oxidoreductase activity
Child terms with annotated genes: succinate dehydrogenase activity (5); dihydroorotate dehydrogenase activity (2); oxidoreductase activity, acting on the CH-CH group of donors, NAD or NADP as acceptor (32); oxidoreductase activity, acting on the CH-CH group of donors, oxygen as acceptor (8); oxidoreductase activity, acting on the CH-CH group of donors, quinone or related compound as acceptor (7); steroid dehydrogenase activity, acting on the CH-CH group of donors (3); all-trans-retinol 13,14-reductase activity (1); oxidoreductase activity, acting on the CH-CH group of donors, with a flavin as acceptor (11); protoporphyrinogen oxidase activity (1)
Aspect: molecular function
Evidence codes: IEA electronic annotation

Genes annotated directly: enables, IEA (24):
- ACAD10 (acyl-CoA dehydrogenase family member 10)
- ACAD11 (acyl-CoA dehydrogenase family member 11)
- ACAD8 (acyl-CoA dehydrogenase family member 8)
- ACAD9 (acyl-CoA dehydrogenase family member 9)
- ACADL (acyl-CoA dehydrogenase long chain)
- ACADM (acyl-CoA dehydrogenase medium chain)
- ACADS (acyl-CoA dehydrogenase short chain)
- ACADSB (acyl-CoA dehydrogenase short/branched chain)
- ACADVL (acyl-CoA dehydrogenase very long chain)
- ACOX1 (acyl-CoA oxidase 1)
- ACOX2 (acyl-CoA oxidase 2)
- ACOX3 (acyl-CoA oxidase 3, pristanoyl)
- COX15 (cytochrome c oxidase assembly homolog COX15)
- DHODH (dihydroorotate dehydrogenase (quinone))
- DPYD (dihydropyrimidine dehydrogenase)
- GCDH (glutaryl-CoA dehydrogenase)
- HP (haptoglobin)
- IVD (isovaleryl-CoA dehydrogenase)
- SDHA (succinate dehydrogenase complex flavoprotein subunit A)
- SRD5A1 (steroid 5 alpha-reductase 1)
- SRD5A2 (steroid 5 alpha-reductase 2)
- SRD5A3 (steroid 5 alpha-reductase 3)
- TECR (trans-2,3-enoyl-CoA reductase)
- TECRL (trans-2,3-enoyl-CoA reductase like)

Further genes annotated to more specific terms (36):
- DUS4L (dihydrouridine synthase 4 like)
- A0A5F8AHJ1
- RSAD1 (radical S-adenosyl methionine domain containing 1)
- PTGES2 (prostaglandin E synthase 2)
- PPOX (protoporphyrinogen oxidase)
- SDHD (succinate dehydrogenase complex subunit D)
- TM7SF2 (transmembrane 7 superfamily member 2)
- PECR (peroxisomal trans-2-enoyl-CoA reductase)
- PTGR2 (prostaglandin reductase 2)
- BLVRA (biliverdin reductase A)
- F7BC73
- DUS3L (dihydrouridine synthase 3 like)
- BCAP29 (B cell receptor associated protein 29)
- LBR (lamin B receptor)
- CRAT (carnitine O-acetyltransferase)
- MECR (mitochondrial trans-2-enoyl-CoA reductase)
- DHCR7 (7-dehydrocholesterol reductase)
- DUS2 (dihydrouridine synthase 2)
- BLVRB (biliverdin reductase B)
- CPOX (coproporphyrinogen oxidase)
- DUS1L (dihydrouridine synthase 1 like)
- DHDH (dihydrodiol dehydrogenase)
- DECR1 (2,4-dienoyl-CoA reductase 1)
- FASN (fatty acid synthase)
- DECR2 (2,4-dienoyl-CoA reductase 2)
- LOC711440 (aldo-keto reductase family 1 member C3)
- AKR1C1 (aldo-keto reductase family 1, member C1 (dihydrodiol dehydrogenase 1; 20-alpha (3-alpha)-hydroxysteroid dehydrogenase))
- ACAA1 (acetyl-CoA acyltransferase 1)
- LOC711690 (prostaglandin reductase 1)
- LOC723069 (succinate dehydrogenase [ubiquinone] flavoprotein subunit, mitochondrial-like)
- SDHB (succinate dehydrogenase complex iron sulfur subunit B)
- RETSAT (retinol saturase)
- AKR1D1 (aldo-keto reductase family 1 member D1)
- BDH2 (3-hydroxybutyrate dehydrogenase 2)
- DHCR24 (24-dehydrocholesterol reductase)
- PTGR3 (prostaglandin reductase 3)
